# succinate metabolic process (GO:0006105)

Organism: Mus musculus
Source: miEAA, GO Annotations indirect mature

microRNAs (4):
mmu-let-7b-5p mmu-miR-124-3p mmu-miR-15a-5p mmu-miR-340-5p
